catecholamine metabolic process
Gallus gallus, Gene Ontology annotations

The chemical reactions and pathways involving any of a group of physiologically important biogenic amines that possess a catechol (3,4-dihydroxyphenyl) nucleus and are derivatives of 3,4-dihydroxyphenylethylamine.

Identifier: GO:0006584
Synonyms: catecholamine metabolism
Parent terms: is a biogenic amine metabolic process; is a catechol-containing compound metabolic process
Child terms with annotated genes: epinephrine metabolic process (2); norepinephrine metabolic process (5); dopamine metabolic process (10); catecholamine biosynthetic process (8); catecholamine catabolic process (4)
Aspect: biological process
Evidence codes: IBA biological aspect of ancestor; IEA electronic annotation

Genes annotated directly (3):
- COMT (catechol-O-methyltransferase): involved in, IEA
- DBH (dopamine beta-hydroxylase): involved in, IEA
- DDC (dopa decarboxylase): involved in, IBA

Further genes annotated to more specific terms (9):
THL, A0A8V0YYW8, ALDH2, SLC1A1, GCH1, TH, TGFB2, GATA3, LRTOMT
